Relations of Homo sapiens DYSF in curated interaction databases, through Pathway Commons

DYSF interacts with ACTN2 (IntAct/BioGRID) [PMID 23414517]; ADPGK (BioGRID) [PMID 23414517]; AKAP1 (IntAct/BioGRID) [PMID 23414517]; ALMS1 (IntAct/BioGRID) [PMID 23414517]; ANKRD1 (IntAct/BioGRID) [PMID 23414517]; ANXA1 (HPRD) [PMID 14506282]; ANXA2 (HPRD) [PMID 14506282]; APPL1 (IntAct/BioGRID) [PMID 23414517]; BCAR1 (BioGRID) [PMID 33001583]; CAPN3 (HPRD) [PMID 15827562]; CAV3 (BioGRID/HPRD) [PMID 11532985]; CD177 (IntAct) [PMID 21193407]; CMYA5 (IntAct/BioGRID) [PMID 23414517]; COL12A1 (IntAct/BioGRID) [PMID 23414517]; COL6A3 (IntAct/BioGRID) [PMID 23414517]; DES (IntAct/BioGRID) [PMID 23414517]; DGKD (IntAct/BioGRID) [PMID 23414517]; DHX15 (IntAct/BioGRID) [PMID 23414517]; DNAJB6 (IntAct/BioGRID) [PMID 23414517]; EEF1A1 (IntAct/BioGRID) [PMID 23414517]; EEF1G (IntAct/BioGRID) [PMID 23414517]; FAM120A (IntAct/BioGRID) [PMID 23414517]; FLNC (IntAct/BioGRID) [PMID 23414517]; FTSJ1 (IntAct/BioGRID) [PMID 26496610]; GNL3 (IntAct/BioGRID) [PMID 23414517].
DYSF interacts with HDAC6 (BioGRID) [PMID 24687993]; HECW2 (BioGRID) [PMID 24163370]; HNRNPD (IntAct/BioGRID) [PMID 26496610]; KARS1 (IntAct/BioGRID) [PMID 23414517]; KIF1B (IntAct/BioGRID) [PMID 23414517]; KLHL41 (BioGRID) [PMID 23414517]; KLK10 (BioGRID) [PMID 33961781]; MORF4L1 (IntAct/BioGRID) [PMID 23414517]; MYBPC1 (IntAct/BioGRID) [PMID 23414517]; MYBPC2 (IntAct/BioGRID) [PMID 23414517]; MYH3 (IntAct/BioGRID) [PMID 23414517]; MYOM1 (IntAct/BioGRID) [PMID 23414517]; MYOM2 (IntAct/BioGRID) [PMID 23414517]; NEB (IntAct/BioGRID) [PMID 23414517]; NPHP3 (IntAct/BioGRID) [PMID 23414517]; OPTN (IntAct/BioGRID) [PMID 23414517]; OS9 (IntAct/BioGRID) [PMID 23414517]; PHF1 (IntAct/BioGRID) [PMID 23414517]; PLP1 (IntAct/BioGRID) [PMID 32296183]; RIPOR2 (BioGRID) [PMID 24687993]; RNF10 (IntAct/BioGRID) [PMID 23414517]; RNF2 (IntAct/BioGRID) [PMID 23414517]; SAMHD1 (IntAct/BioGRID) [PMID 23414517]; SGCG (IntAct/BioGRID) [PMID 23414517]; SGO1 (IntAct/BioGRID) [PMID 26496610].
DYSF interacts with SLC12A6 (IntAct/BioGRID) [PMID 23414517]; SNAPIN (IntAct/BioGRID) [PMID 23414517]; STAU1 (BioGRID) [PMID 36232890]; TAF1 (IntAct/BioGRID) [PMID 23414517]; TOP3B (BioGRID) [PMID 35748872]; TRIM67 (BioGRID) [PMID 36215168]; TTN (IntAct/BioGRID) [PMID 23414517]; XIRP2 (IntAct/BioGRID) [PMID 23414517]; XRCC6 (IntAct/BioGRID) [PMID 23414517]; ZNF23 (IntAct/BioGRID) [PMID 23414517].
DYSF is in a complex with PARVB (CORUM) [PMID 15835269].